# adenosine nucleotides de novo biosynthesis

Organism: Saccharomyces cerevisiae
Source: YeastCyc, ConsensusPathDB

Genes (4):
ADE12, ADK2, ADK1, ADE13
